Organism: Homo sapiens
Source: Harmonizome dataset CTD Gene-Chemical Interactions
Set type: chemical
Association: gene-chemical associations by manual literature curation
Measurement: association by literature curation

Genes (12):
EIF2A, CASP3, CASP9, BIRC3, XIAP, FOS, GSK3A, TOP2A, FOXO1, FASN, GSK3B, BIRC2

Set: 4-methylene-2-octyl-5-oxofuran-3-carboxylic acid
Link: http://ctdbase.org/detail.go?type=chem&acc=C406734
